# spermatogenic failure 101

Organism: Saccharomyces cerevisiae S288C
Source: Alliance of Genome Resources disease annotations
Evidence codes: IEA electronic annotation

A spermatogenic failure characterized by male infertility due to nonobstructive azoospermia that has material basis in homozygous or compound heterozygous mutation in the ATG4D gene on chromosome 19p13.

Associated genes (1):
- ATG4 (cysteine protease ATG4): implicated via orthology, IEA based on ATG4D (Hsa)

Identifier: DOID:0070730
Synonyms: SPGF101
Parent terms: is a autosomal recessive disease; is a spermatogenic failure
